retinitis pigmentosa 6
Homo sapiens, Rat Genome Database disease ontology annotations

A retinitis pigmentosa that has material basis in variation in the chromosome region Xp21.3-p21.2.

Identifier: DOID:0110413
Synonyms: Retinitis Pigmentosa, X-Linked Recessive, 6; RP6
Parent terms: is a X-linked monogenic disease; is a retinitis pigmentosa
Evidence codes: IAGP association of genotype and phenotype

Genes annotated directly (1):
- RPGR (retinitis pigmentosa GTPase regulator): IAGP from ClinVar PMID:25741868
